hyaloid vessel
Danio rerio, ZFIN single-gene phenotypes, by affected structure or process

Vessels that are associated with the posterior region of the lens.

Identifier: ZFA:0005046
Synonyms: hyaloid vessels
Parent terms: is a ocular blood vessel
Child terms with annotated genes: hyaloid artery (1); hyaloid vein (1)
Aspect: zebrafish anatomy

Genes whose perturbation gives this phenotype (22):
- cldn3c (claudin 3c): (decreased size) zf531Tg + MO3-cldn3c ZDB-PUB-200901-9; (unlumenized) zf531Tg + MO3-cldn3c ZDB-PUB-200901-9; (decreased amount) zf531Tg + MO3-cldn3c ZDB-PUB-200901-9; 3 more
- sema3fa (sema domain, immunoglobulin domain (Ig), short basic domain, secreted, (semaphorin) 3Fa): (blood vessel remodeling decreased occurrence) sema3fa<ca304/ca304>; ci5Tg ZDB-PUB-210218-10; (increased branchiness) sema3fa<ca304/ca304>; ci5Tg ZDB-PUB-210218-10; (decreased width) sema3fa<ca304/ca304>; ci5Tg ZDB-PUB-210218-10; 4 more
- mfap2 (microfibril associated protein 2): (increased thickness) y1Tg + MO1-mfap2 + MO4-tp53 ZDB-PUB-071023-7; (blood vessel endothelial cell aggregated) y1Tg + MO1-mfap2 + MO4-tp53 ZDB-PUB-071023-7; (hypoplastic) y1Tg + MO1-mfap2 + MO4-tp53 ZDB-PUB-071023-7
- cldn5a (claudin 5a): (broken) lri500Tg; s896Tg + MO2-cldn5a ZDB-PUB-100730-3
- tln1 (talin 1): (hypotrophic) tln1<hi3093Tg/hi3093Tg>; is5Tg ZDB-PUB-160917-5; (decreased distribution) tln1<hi3093Tg/hi3093Tg>; is5Tg ZDB-PUB-160917-5
- znf408 (zinc finger protein 408): (decreased amount) znf408<rmc105/+>; la116Tg (TL) ZDB-PUB-200226-11; (decreased amount) znf408<rmc105/rmc105>; la116Tg (TL) ZDB-PUB-200226-11; (decreased amount) znf408<rmc103/rmc103>; la116Tg (TL) ZDB-PUB-200226-11; 1 more
- elmo1 (engulfment and cell motility 1 (ced-12 homolog, C. elegans)): (increased diameter) elmo1<zf3695/zf3695>; y1Tg ZDB-PUB-220726-21
- akr1a1a (aldo-keto reductase family 1, member A1a (aldehyde reductase)): (increased branchiness) akr1a1a<zf3750/zf3750>; y1Tg ZDB-PUB-210720-7; (sprouting angiogenesis increased process quality) akr1a1a<zf3750/zf3750>; y1Tg ZDB-PUB-210720-7
- plxnd1 (plexin D1): (branchiness) plxnd1<unspecified/unspecified>; y1Tg ZDB-PUB-091120-75; (irregular spatial pattern) plxnd1<fov01b/fov01b> ZDB-PUB-071023-7; (hypoplastic) plxnd1<fov01b/fov01b> ZDB-PUB-071023-7
- elmo3 (engulfment and cell motility 3): (increased diameter) elmo3<zf3697/zf3697>; y1Tg ZDB-PUB-220726-21
- dzip1 (DAZ interacting zinc finger protein 1): (increased width) dzip1<ts294e/ts294e>; s896Tg; z200Tg ZDB-PUB-220315-33
- insrb (insulin receptor b): (sprouting angiogenesis increased process quality) y1Tg + MO3-insrb ZDB-PUB-210720-7; (increased branchiness) y1Tg + MO3-insrb ZDB-PUB-210720-7
- insra (insulin receptor a): (sprouting angiogenesis increased process quality) y1Tg + MO3-insra ZDB-PUB-210720-7; (increased branchiness) y1Tg + MO3-insra ZDB-PUB-210720-7
- vegfba (vascular endothelial growth factor Ba): (hypoplastic) y1Tg + MO1-vegfba ZDB-PUB-151021-9
- pitx2 (paired-like homeodomain 2): (morphology) WT + MO4-pitx2 ZDB-PUB-120207-8; (disorganized) y1Tg + MO4-pitx2 ZDB-PUB-120207-8
- vhl (von Hippel-Lindau tumor suppressor): (angiogenesis process quality) vhl<hu2117/hu2117>; y1Tg ZDB-PUB-190303-9; (malformed) vhl<hu2117/hu2117>; y1Tg ZDB-PUB-190303-9; (retinal blood vessel morphogenesis process quality) vhl<hu2117/hu2117>; y1Tg ZDB-PUB-190303-9; 2 more
- pax2a (paired box 2a): (vascular associated smooth muscle cell decreased amount) pax2a<tu29a/tu29a>; is5Tg ZDB-PUB-200625-2
- yap1 (Yes1 associated transcriptional regulator): (decreased amount) yap1<bns19/bns19>; ci1Tg ZDB-PUB-180707-1
- hs6st2 (heparan sulfate 6-O-sulfotransferase 2): (irregular spatial pattern) y1Tg + MO2-hs6st2 + MO4-tp53 ZDB-PUB-071023-7
- mab21l2 (mab-21-like 2): (vasculature development delayed) mab21l2<au10/au10>; y1Tg ZDB-PUB-140817-1; (vasculature development process quality) mab21l2<au10/au10>; y1Tg ZDB-PUB-140817-1; (increased thickness) y1Tg + MO1-mab21l2 + MO4-tp53 ZDB-PUB-071023-7; 1 more
- pdx1 (pancreatic and duodenal homeobox 1): (sprouting angiogenesis increased process quality) pdx1<uh10/uh10>; y1Tg ZDB-PUB-200307-17; (increased branchiness) pdx1<uh10/uh10>; y1Tg ZDB-PUB-200307-17; (increased diameter) pdx1<uh10/uh10>; y1Tg ZDB-PUB-200307-17
- cfi (complement factor I): (structure) y1Tg + MO1-cfi ZDB-PUB-130611-38; (decreased diameter) y1Tg + MO1-cfi ZDB-PUB-130611-38

Further genes annotated to more specific terms (1):
lmo2
